BNIP3L (Homo sapiens): relations recorded in MSigDB transcription factor motif sets

BNIP3L has its expression controlled by AR; ATF1; ATF2; ATF3; CEBPB; CREB1; JUN; LEF1; MAZ; MSX1.